Transcription factor: AFF4 (ALF transcription elongation factor 4) (part 3 of 4)
Species: Homo sapiens
Database: TFLink, small- and large-scale evidence

Targets, continued:
EEF1A1, CC2D1A, IQCK, NCOR1, EXOSC5, STYK1, PDE4A, PPP1R11, RPL27A, DRG1, ETS1, PIK3R2, CCT5, MYL6, GPR137C, GSAP, EFL1, NBPF1, NOL4L, MARVELD1, CD83, TM7SF3, SRSF2, STEAP1B, FHOD3,
RBM33, MT-ND1, SYN1, LRRC31, PLEKHJ1, DZIP3, NBDY, ATE1, MAD2L1BP, SRRM2, IRF8, NCR3LG1, LIX1L, PPP1R16A, ENKUR, WASHC5, FZD1, TIPRL, KCNS3, SVIL, MEMO1, ARID5B, PDLIM3, ORC6, RTN2,
EML4, CENPW, POU3F1, PPP4R1, ANKRD36C, SOX8, PDCD2, DNAJC7, ARK2N, FBF1, SEC23A, CAB39, ARHGEF18, XAGE2, PODNL1, MFSD12, SMIM26, TMEM181, PRIM2, COQ10A, RAB20, TECPR2, BICRA, SSX2IP, CTSO,
EDAR, SGMS1, WDR83OS, TMEM91, RECK, VKORC1L1, PLCD4, IMPA2, TMEM225B, POLB, RASD2, MDK, SYNJ2, CHI3L2, ZNF675, STK39, SLC1A2, DNASE2, RPIA, RTBDN, TMEM106C, NRXN3, PRSS21, RNF10, PIMREG,
MYL11, NDUFV1, CYP4V2, CDC20, CEACAM21, ADGRL3, TGFBRAP1, C8orf34, FCHO1, ANKRD36, GMPR2, SAMD9, CHST13, RPH3AL, SPR, ARL14, TM9SF4, CFAP70, ZNF696, ESYT3, HOXD1, CCDC85B, ACBD7, FERMT3, TMSB10,
TFRC, RBM3, TFB1M, SLC9A5, MYBPC1, NPW, MYCBPAP, ZNF567, CENPU, OLFM1, RYR1, EMC2, FGFBP2, CHCHD4, POMT2, EGR1, TRAV16, CHD9, C1orf74, ZDHHC13, MAOA, NARS2, DDX41, INTS7, ZNF280D,
SURF6, WDR91, ICAM5, FMR1, SPTY2D1, SCYL1, NFE2L1, MRM2, RAB3IP, RHOT2, SMARCC2, SLFN11, NPB, C14orf119, GZMB, NBPF14, RCC1L, GPATCH2L, ELMO1, SHFL, THSD8, TSPAN1, VPS36, KRT18, PACS1,
RRM2B, SLC7A10, ITM2C, VRK1, SDHD, TIAM2, EPM2AIP1, TNNI1, C5orf24, CACHD1, PCYOX1L, ANKRD46, DDX24, TMC5, NFATC3, PCNX2, SUPT6H, FTSJ3, PRDX2, SUGP1, SOCS3, AURKAIP1, CASP3, CABP1, ATP6V0E2,
RASGEF1C, MRAP2, ERV3-1, SGK2, PSAP, CCDC18, TES, MVD, FYCO1, ZNF583, SELENOF, EMC1, FIBCD1, MED15, P4HB, HEMK2, CLEC16A, RTN3, EXOC6, DGKH, DIP2C-AS1, CTNNBIP1, JMJD6, POLD3, ATXN1,
HEBP1, CUL3, PALB2, SERPINB6, TSC22D1, ZNF404, KIAA2013, SIX4, CAND1, EPHX3, SEC14L1, MTA3, SMAD6, TMEM229B, PHACTR2, CAP2, ATP8B2, CCDC169, SYTL2, CRTAC1, MTFP1, SQSTM1, GPR146, PHAF1, REEP5,
RUBCNL, ADAP2, MTX2, LYNX1, RHBDF2, PAICS, USP44, FOCAD, TAF1, IRS1, BAG6, SLC39A1, CDC42BPG, PEX11A, PSMB8, DKK3, TRAF4, ELP5, SMIM10, POP5, THAP9, HES2, RACGAP1, REPS1, CRLF1,
GABRB3, GPN2, RBMXL1, SPAG9, PPP2R3B, MCMBP, GSG1L, ZSWIM3, COX6B2, CTNS, CIC, LARS1, GPR180, UQCRC2, GFPT1, CYP46A1, TRAJ9, XYLT2, PRSS12, PPP1R3B, YAF2, AARS1, ZMIZ2, ALDH1A3, CTSF,
MAMSTR, CLN5, SLC12A5, EPB41L1, ELMOD3, ARID1B, SPSB2, PHPT1, STYXL1, DNAAF11, PTPA, DYNC2H1, HNRNPA1, ACE, NOL11, RPS3, TEC, CDC25B, ATP13A4, GRB2, C11orf16, THAP3, PTPRS, ASH2L, N4BP1,
GM2A, IFT122, ERF, SCFD2, BLOC1S4, NDUFC1, EPHB6, RPL31, TTC32, NFKBIL1, GTF2IRD1, METTL24, TYRO3, RBM12B, ISOC1, KCNG1, CFAP184, SUFU, EPB41L4B, HTR1A, LRP3, UNK, GTPBP8, HNRNPM, SLC25A45,
USP13, IDUA, LSM4, ZSCAN2, NAV1, CPVL, AKAP12, S100A13, DNAH8, ANG, TRPM7, ZNF398, EBF3, H1-5, PDE9A, CMTR2, C10orf143, MIA3, ANXA2R, ORC3, IL12RB2, GPRIN1, CA5B, UQCRC1, VDAC1,
SLC12A4, KCNH6, GLRX3, LDLRAD3, INSR, MCM8, GRTP1, PRP4K, HOXA9, PAPLN, AMPD2, FSTL4, CCN1, UAP1L1, DPP9, FAM81A, TNRC6B, FBXO34, RERG, KDELR1, ADGRE2, SSRP1, COPE, SDC4, LONP2,
C18orf54, LYPD6, NVL, MSANTD4, AGFG2, LYRM2, CSAD, TRGV9, DDA1, FRMD4B, DACT2, SQLE, ZNF502, PRKAG2, LPAR3, NAXD, PRKCE, ATXN7L2, SLCO3A1, PTPN2, RHOQ, SCAF4, COPS5, ZDHHC12, ZEB2,
CCNB1IP1, U2AF1, SETMAR, JAZF1, HSF2BP, PSMD13, USP7, GUSB, TMX2, CERK, CDK19, MYOZ1, ABCC8, KCTD1, ARPC1A, RWDD4, DNAAF2, POU2F1, MTF1, ARHGEF10, IGLV6-57, SOWAHD, COQ9, IL13, ITPRID2,
MESP1, ZC3H7A, NAGPA, MAP2K6, SLPI, TSPYL2, CIMIP5, STOML2, EDEM2, ITGB3, MLKL, BNIP3, WDR5B, MRPL40, RFNG, GALNT11, TMEM183A, MCM3AP, FBLIM1, MEIS3, S1PR5, MPV17L, RPP30, ZNF251, NMBR,
ZNF175, TRIM37, COPRS, ESPNL, BEX3, HDAC9, ZNF638, BEX2, ENOX2, SNRPD1, ZNF347, CDK5R1, TAF1D, EDF1, TIMCC, XRCC1, ZNF536, CDYL2, PPIF, ALDH4A1, CORO2A, ARPC3, SESN1, GPR176, ZNF821,
SPINDOC, ATP6AP2, DNAAF5, PPM1M, SERGEF, ZNF408, AFAP1L2, BRSK1, TMX1, NOX5, FAM8A1, ST3GAL3, NDNF, NTRK2, IMPDH2, RANGAP1, GAD2, OGT, NKD2, E2F5, PTRH1, C1QL4, MYBPC2, FARP1, ABCA5,
ARMCX5, DEPP1, BORCS8, DNAI3, H2BC13, MTMR2, DDX39A, TFCP2, TNIP1, TTLL12, MGP, GAK, CDK14, NKRF, OGDHL, RUNX2, COX18, PARVB, PRKCQ, RXYLT1, ZBTB7A, BLTP3A, GARRE1, PRIMA1, EHD2,
C9orf40, ZNF608, RRP12, ADGRG1, TGFBR2, MAP3K2, SMYD4, COL12A1, ATP8A2, GFM2, RAB24, RAB35, PLXND1, CYP3A5, GRAMD1B, SLC39A10, ASPM, PLPPR2, VCPKMT, MRM1, PWP1, PRH1, PLA2G15, FAM174C, ABCC5,
ATF7, NONO, SIX5, IFI6, RAD9B, F2R, SPACA5, ZBTB32, TGM2, DPH2, F11R, CPAP, RNF151, PLA2G12A, DAG1, SLC22A8, RHEB, RAB26, NCKAP1, TOR1B, TDRD9, DUS2, PCGF2, C21orf91, FAM222B,
CKAP2L, KAT8, PDCD10, ARHGAP9, WDSUB1, WIPF2, RAD51B, NFATC4, ZFAND4, ATIC, WRNIP1, ZEB1, CCNJ, ZBTB8A, TOP3B, PRR5L, TTC19, KANSL1, AVEN, SLC37A3, PIGM, C5orf67, IDH2, AHCY, MCL1,
CLPX, ZBTB42, MEF2B, CDH15, POTEH, S100A16, C3orf22, HBM, CNOT11, DVL1, ALDH16A1, CFAP36, PIK3C3, RAB11FIP2, PCED1B, SLC1A3, CSHL1, PNPT1, CHP1, NFYC, REXO4, SERPING1, HBP1, BLTP2, SERINC2,
CCDC112, CCNL2, NAA16, MECR, SASS6, SSR2, HAPLN1, MAST4, XPNPEP3, ADAM28, DGKK, OPRL1, SLC25A42, KPNA4, SLC4A3, ZFP3, VPS39, DNAJC25-GNG10, ADAMTS7, YWHAH, SLFNL1, VPS8, PNMA2, GCDH, ACAT2,
NUCKS1, ABHD16A, ACOX1, SDF2L1, SLC25A23, KBTBD6, ACRBP, UBE2Q1, CACNA1F, DDX39B, KCNK10, TRAPPC10, RPLP2, TSHR, WWC3, NEU4, CDC42SE1, CDKN2A, SH2D3A, NIP7, ULBP1, SRSF3, UBB, DEPDC5, ENSA,
ZNF726, ATPAF2, CSNK1A1, TM4SF19, TMEM254, ZNF264, RNF6, SCMH1, RASIP1, HNRNPDL, TSSK3, NLE1, CIBAR1, YPEL3, MSRA, S100A11, PLAT, OTUD5, POFUT2, UST, DICER1, RPP38, MATK, TDRD10, UBFD1,
ZFHX2, NDUFA8, LAMC1, ADCY5, CYB5D2, ST3GAL5, NOP9, BLMH, PSCA, GMPS, ACTA2, BCL2, NEURL1B, DORIP1, UQCC4, CRYBG2, BMAL1, PTPMT1, SLC47A1, CNST, DAP3, DDX54, SUMO3, TIMM17B, H2AX,
PGM5, CPSF2, EXD2, ISG20, SNU13, PGAM1, SLC11A2, FBXL18, PRTG, BTRC, LAT2, TXN, CHM, SERF2, PDGFC, ZNF439, SLC7A5, WLS, KCNJ2, RCE1, ST6GAL2, CHTF8, ZNF263, GARNL3, ZNF695,
OXR1, THAP8, KLK3, RAB4B, MACROD1, ANKRD52, NRL, COL4A5, TFIP11, UBA52, SRSF6, YAE1, MSL3, RINL, HERPUD1, CFAP300, FBN2, ANKRD34A, COL5A1, AMER1, ADGRB2, RCBTB1, TMEM253, DMKN, NDUFC2-KCTD14,
ADPRM, EMC4, PDLIM5, CUL4B, MORN5, BOD1L1, RUSF1, FAM76A, CLPTM1, CDK7, TMEM240, DNAJB13, SLC35A3, SHMT2, ITPKB, KSR2, CSMD2, TTC21B, CR1L, SLX4, SMUG1, ATAD3B, IKZF1, WDR44, PFAS,
DTNA, MCUR1, IGF2BP2, KLHL5, MGMT, RFESD, STARD6, CYP1B1, FSIP1, TXK, GCC1, PDCL3, TRIM16, SERINC4, GPR17, MDH1, TLK2, RACK1, LGALS1, ZC3H8, RAB29, SYT5, CHCHD5, SFTPA1, PRXL2C,
FSTL1, KIAA0825, ZNF823, PSTK, USP30, PAAT, SINHCAF, TTC21A, PRCD, MMP25, TMEM170B, MBOAT7, LNX1, DPH6, PPP2R1A, MMAA, GTF3C1, NPRL3, GPER1, EIF2AK4, GPC3, MDFIC, DEF8, PLA2G7, GOLGA8B,
ZNF501, TPD52L1, SHANK2, ZMYND12, IL12B, ZBTB3, NME7, IHH, C1QL1, CHRNA7, EPHB1, SNIP1, PTMS, DENND4C, ALG10, TXNL4B, TMEM63A, SEC23IP, ZNF417, CD109, TOE1, MAMDC4, MRPS28, MICOS10, RNH1,
PITPNM1, HTR7, ZNF93, DHX32, TOMM70, AK1, NUDT9, RUVBL1, UBR4, TTLL5, RCC2, SCN8A, IER2, THYN1, WDCP, SUPT16H, MTCL2, CAPRIN1, CRABP1, LOC112694756, TRIB3, SF3B2, CDC14A, ADD3, GANC,
ZCCHC18, STK16, ZFYVE28, POLR1E, UGT8, LRP5, SCNN1A, OR51H1, KAT5, DENND6A, RRP15, TMED2, MYH10, MSI2, WDR41, TMEM70, CRIPAK, TULP4, GLIPR1L1, JAKMIP1, SH2D7, SYNPO, NDUFA13, VAMP4, CAVIN3,
TCF7L2, GRWD1, TMEM170A, TRIM52, DHODH, POM121C, PUSL1, TMEM54, FOXH1, MTCH1, AKAP13, FUCA2, SYNCRIP, CLTCL1, HEYL, NKX3-1, NME6, SELENBP1, ITGB1BP2, ATL1, IER3IP1, PTGES, IFT172, TRIM71, EIF2D,
TRAJ44, RALGAPB, LRCH3, OLA1, THUMPD3, FAH, C5orf63, SAR1A, ARHGEF3, CYP39A1, GABRE, IPO4, ACTL6A, POLD1, RBM14, CHST14, CLK4, FAN1, RAD54L, TAGAP, MTSS2, POLR3F, CAST, SPAG1, PEX26,
TPM4, TMEM71, ITGAE, CXCL10, KBTBD11, GFI1B, NTSR2, KDM5B, MT2A, LAMP2, NUFIP1, ACP5, SERPINB8, SARDH, TENM3, HOXC6, GTF2A1, SUGP2, AFMID, NOC3L, ATF6B, SFRP5, MAPKAPK3, RIF1, ELF1,
B4GALT2, AP1G2, ZNF610, ATXN7L3, NKX3-2, NSUN3, IQCB1, OSBPL1A, RND2, RHEX, UHMK1, PPP1R15A, NOD1, CLDND1, NCKIPSD, SLC25A48, PLSCR1, ATF7IP2, GABRQ, CFAP251, EZR, PKNOX2, PTGER1, COG3, NDRG2,
GRK4, ATG7, BFSP1, CD3D, RCN1, KBTBD3, JOSD2, ERCC5, TMED9, ZC3HC1, TCF12, RIMS1, INPP5B, PRDM15, ARID3C, FRK, TMEM248, SIK3, INTS5, C3orf70, DPF1, YPEL2, MSRB1, RBFOX3, ZNF142,
FAM184A, NUCB2, BCL10, PIK3AP1, EXD3, SNAI2, BCOR, NUPR1, ZBED1, RAPGEFL1, PIGV, KIF3C, RHOD, LGALS2, ENKD1, NAB1, UPP2, ZNF316, ARL6IP4, TBX10, BSG, GORASP2, BSND, POLRMT, NET1,
ZNF410, SSNA1, PEX7, DYNLL1, GUCY1B1, ODF2L, SYCP2, FAM111A, PSMA2, IRX4, ADAT1, SMG7, EBPL, DNASE1L3, SLC22A4, MPV17L2, SF3B5, SLC35F1, ZCCHC10, NUDCD3, TESMIN, CYP1A1, SMURF1, GNG5, ZMPSTE24,
GABPB1, VMP1, HDLBP, EMP3, MRPL2, TBCB, WBP4, MCTP1, TNK2, PTH1R, NDEL1, CELF5, GFER, CREB3L2, SOX3, KBTBD8, BTLA, GNB2, ASDURF, LAMB2, TAF6, COG7, NRARP, IPO13, ZNF841,
FBXO15, ZNF354A, INTS11, RRAS, TMEM8B, THTPA, RABEP1, SMAP1, OOEP, DERPC, PRKAR1B, CHRNB2, DSE, AEBP2, ZYG11A, MRPL36, SPAG7, NR2C2, MICB, VPS26A, PCYT2, RIOK2, KLK8, ST8SIA1, AFTPH,
RASL10B, SLC25A44, TMEM25, RASGRP4, ARMC12, DDHD2, MIER2, USP35, SNED1, SGSM1, LUC7L, LRATD1, MKKS, RNASEH2B, NDST1, KLRG2, RGS10, SBF2, CPA4, SLC35D4, ISYNA1, ANK2, STUB1, CRLS1, ZNF697,
CADM3, AKTIP, KHDC1, OSBPL10, MAD2L1, PLSCR2, MFSD6, CUL4A, B3GNT8, KIAA1143, C3AR1, CHD4, SRSF4, SEMA4A, ARHGEF17, HMGXB4, TMEM256, ARHGAP29, ZFP2, CACNA1C, SIRAL1, GADD45A, ZNF407, LGI2, TNNC1,
WDR55, SLC27A3, PIGU, SRSF9, OPN5, BCCIP, BORCS5, DHTKD1, SAC3D1, MIGA1, ASPHD1, PDGFB, NKAIN1, NAMPT, EFCAB10, MRPL41, TUBA4B, TIMM9, POLE4, PIWIL3, DNAJB5, MOCS3, ITPK1, ARMCX6, HAS2,
MKNK2, BECN1, BBLN, CLU, STX11, EEF1D, LARP6, HEATR6, SUMF2, ZC4H2, DDX42, PABIR2, SEM1, CLCF1, C11orf91, SP6, BOLA1, FN3K, CDC73, DCAKD, GOLPH3L, SKP1, G6PC3, CCDC28A-AS1, ELP4,
CD2AP, RNF25, KLHDC7B, ERP44, KLRK1, MORC2, HMGCR, MEX3A, GLB1L, LHX3, GPR37, DTWD2, THADA, DECR1, TMEM138, ADAT2, HSD17B6, SYNDIG1L, DCDC2, MRPS5, MOSPD3, ARHGAP28, CNEP1R1, PARD6G, HRAS,
FARS2, CA8, HR, TMCC1, PHLDB3, SLC32A1, NFKBID, MYO7A, CPNE5, RPL11, DEFB132, UBR7, CIAPIN1, SEMA4C, ANGPTL5, JRK, LAMA3, GTF2E1, RC3H1, KCNJ5, RAB36, FKBP10, ITPR1, EBNA1BP2, SLC22A31,
CCDC200, FHIP2B, GTPBP6, EMP1, NOP16, SIRT5, SLC2A11, PRSS27, INKA1, CRKL, GDF5, PACSIN3, RICTOR, TOPAZ1, CRB3, BEST2, PAQR9, NMRK2, GAPDH, RPS4X, GNG13, ZP1, PUS10, CXADR, NXPH1,
FADS2, KLHL22, ERGIC1, RDM1, SALL4, CC2D2B, SLC9A7, LOXHD1, RPS6KL1, GRK6, TLE3, PUM2, TYW1B, NECTIN3, HCCS, PMPCA, ADAMTSL5, SKA1, ZFP36L2, CALML4, FTSJ1, NFKB1, ADGRG6, TMC4, BMP5,
PDE4C, DKKL1, ARHGAP26, OTUD3, GAREM2, CHLSN, ABHD12, FBXO30, TMOD1, MGLL, TCERG1L, TSPAN14, PHKG1, COG4, FITM1, FRMD8, TMEM130, COL5A3, PAGR1, RND1, NCAM2, KIAA1671, SERPINH1, CSNK1G3, NUDT22,
MAX, ARF5, SLC16A13, TMEM234, AUNIP, TFPI, CDCP1, CPT1B, C8orf82, TPCN1, SLC39A14, PER3, AHI1, TMC8, FANCB, ZNF512, SORBS1, PPAN, EXOC6B, MZT1, RBAK, AP1M2, SH2B3, METTL25B, MANEA,
SYCE2, MASTL, GCSH, TRAPPC4, TATDN2, DNAJC19, DOCK3, ATF7-NPFF, CD302, DPP4, TERF2IP, NARF, TRAJ28, FKBP8, C5orf47, TMEM9B, WDR77, CARMIL1, UHRF2, FITM2, ZNF862, CCNG2, YTHDF1, CNTLN, NIPAL3,
LRRC36, BOP1, TBC1D21, LMO2, MRPS6, NPHP4, PPT2, HEXA, FBXO48, UGGT2, KIAA0930, ZNF487, LHFPL5, EML3, DYM, URGCP, LGALS3BP, AGTR1, KLF14, SNAP29, GSS, ADAM11, BMS1, MINPP1, ARAP2,
NUP85, MCRIP2, RPS20, EIF2B5, CYB5A, SH3PXD2B, ANKZF1, KCNJ11, ATF3, TRAPPC14, FANCD2, LETMD1, DBNL, SLC25A10, MR1, ZNF180, COA6, FAM174B, SESTD1, RYR2, SRP9, IRF1, UGCG, TRIM36, VPS72,
MALT1, SLC39A13, LRRC45, IBA57, TLCD3A, HSCB, KIF12, TENT4A, R3HCC1L, NR6A1, TPX2, PRELID3B, RPL7, CCNG1, N4BP3, CELSR1, TAS1R1, ADO, PVR, TIGD5, MARK1, KRT10-AS1, KHSRP, IFT88, SLC16A14,
IL22RA1, C7orf57, AKAP9, LRRN3, UBE2A, CDIN1, TLR1, PGAP2, BAZ1B, ZNF618, TMEM185B, PNLDC1, PPT1, PPM1K, UBA5, NELFCD, TFE3, DCAF13, BPHL, DIMT1, SIRAL2, TRAJ30, RCOR3, RELN, SLC61A1,
LNP1, TMED10, TMEM151A, PPDPF, B3GNT2, KLC2, FXYD2, TSPAN31, TMEM143, EDEM1, NAA10, SNRK, GRHL3, MYO19, TP53TG5, RFPL3, H2AC14, BKGD, PPP1R37, TRPC3, CEP250, TMEM132A, TBX2, ZNF763, LMBR1L,
JAK3, SLC25A20, CCDC61, PPP1R16B, TRIM5, P3H2, ZNF783, HPCAL1, IK, DHRS3, GOT2, KIFAP3, LRIG2, IARS2, ZNF211, EAPP, MAP3K7CL, CCDC134, PAPOLG, GPR156, NADSYN1, MOB4, HECTD2, AHCYL2, MAIP1,
RFTN1, WDR1, DIS3, CEP68, RTEL1-TNFRSF6B, CPT2, HAUS2, CHRNA1, RSBN1L, EBI3, PRR7, PIP4K2A, ACLY, GOLGA2, WT1, BFAR, GNA15, BRCA2, MARCHF6, KRTDAP, ARFGEF1, CAP1, CAPNS1, INTS4, ACBD3,
DEK, LCP1, SH2B2, WRAP53, SMYD5, GALNT7, TRIM45, INTS2, AFG2A, SAXO1, TEX19, SLC38A12, MISP, ARHGDIA, ITGB8, ZNF654, ATF4, SPATA6, MST1, AAMP, LRRC24, ADAR, TGM3, ZNF184, WDR83,
NOS1AP, MUS81, RHBDF1, HMG20B, TBCA, CEP19, CEP112, AP3B1, IFITM10, FKBP1A, ZBP1, RUNX1, RAB38, SMIM1, PGRMC2, HDGFL3, DGLUCY, SMARCAL1, USP19, CERKL, WDR47, BCAR1, MIOX, SLC6A1, EIF4ENIF1,
F7, ANAPC10, PDCD6, DOK1, SCARB1, IFT52, ZNF174, MAP3K6, SAMD11, CENPH, PSG4, ALKBH8, GGA3, SLC37A2, NKAPD1, INTS13, DDX46, ORC5, LTBP2, BTBD8, CHKB-CPT1B, ZNF461, LY6K, FAM186A, CDH12,
HMGA2, DUSP1, RPL27, IRF2BP1, SRP19, NUMB, ATPSCKMT, LAPTM4A, HELLS, RTL6, RAD51C, CIP2A, CYP26A1, CT83, MRPL58, NRDE2, TUBGCP4, ARL2, ABCF2, ADAM15, SEPHS2, EN2, HSF1, RASGRP2, CYP2J2,
JADE1, PTPN23, TIMM44, PCDH1, RFXANK, TEX10, WDR17, HIPK1, ADRA2C, ADIPOR2, SFMBT1, CHEK2, MCM5, MORC4, CCL2, POLA2, VPS13B, COG5, TMEM171, IPO9, ZFP82, POLR3B, COL6A1, EIF4G3, DNAH14,
EPHA6, SMPD1, CCDC47, ZFP37, MAPK8, SESN2, PDGFD, ADGRE3, STX5, ZNF764, PTPRU, NEURL4, IRX5, C11orf21, ARMCX3, CATSPER4, SMAD7, MLC1, CFD, EEF1AKMT4-ECE2, RTP5, SPEF1, MYPN, ZNF652, MRPS35,
NSMCE4A, POMGNT1, ZC3H11A, TMEM60, MMADHC, TBC1D15, B4GALT6, LMO4, AFDN, STX1A, VPS25, USP25, CES3, DENND1A, H2AC11, DENND1C, BDNF, GDF6, SLC66A2, TCHP, PRMT2IP, SDHAF4, UBR2, CHORDC1, TMEM167A,
TIMM23, TRAJ41, CD55, BLOC1S5-TXNDC5, PITX2, ZNF256, HOXA3, AP1M1, SLC33A2, PRDM5, NSFL1C, CDCA4, TOPORS, NAV3, ANKEF1, GRAMD1A, PCDH10, UBE2G2, PON2, NUS1, OSBPL2, ARHGDIG, ELK4, DONSON, HDAC4,
PAK4, ZNF101, GPRIN3, MNX1, ABHD1, PPP1R3C, HES6, ZNF514, SLC9A2, LMNB2, NFATC2, MRFAP1L1, CELF4, MACIR, CYB5R2, VWA5B2, CLDN3, ELL2, FNBP1, RBPJ, ZNF546, SHC4, PCM1, FAU, MMP24,
ZNF490, DEXI, SNX27, GLRA1, SFXN3, TBC1D23, TBX15, NUP93, PTPDC1, CUTA, SGSH, KNDC1, FNBP1L, TDP2, GKAP1, RPL37, ZNF333, ZNF214, ATXN2, ZNF135, APOM, TACC2, RBMX2, TELO2, C19orf38,
YTHDC2, HPS6, OSGEPL1, RFC4, LOXL4, H2BC14, ZSCAN25, INO80D, KCNN3, CBARP, URGCP-MRPS24, ZBTB35, CEMIP2, RPL24, ACSF2, IL2RB, INO80B-WBP1, ASAH2B, DKK2, DHX35, PAK1, RNF8, PFDN2, ASPA, ZNF219,
WNT2B, SEMA4G, PRRC1, SAMD12, FA2H, SLC17A6, SNX29, CSF1, RPS6KA1, CARS2, GRSF1, PTGER3, CEP85, CELA2B, AP5S1, PXMP2, PRCP, SP5, LRRCC1, TMEM132C, KLHDC2, IGSF9, RGS9BP, CCBE1, NRG2,
ZNF548, LGMN, RPS5, CRTAP, RPS27A, EHD4, FGD4, PRRT1, ANKRD13A, SP4, PER2, PCNA, CYLD, DTD1, U2AF1L4, CEMIP, TDRD3, METTL21A, PEX16, RAB1B, RAB40B, TRMU, LRRC74B, KNOP1, SIN3B,
SOX7, TONSL, COMT, PEF1, ZNF843, NNT, LRP12, AZU1, METTL3, HIGD1A, PLCL2, MRI1, SLC27A2, UHRF1, GLIS1, APPBP2, SLC25A32, NDUFB2, RPS6KB1, INAFM2, LRRFIP2, PBX2, IMPACT, NRXN1, BUD31,
GALNT6, TRAJ18, FGFBP1, G3BP2, IDH3G, MLIP, ARRDC4, DBN1, PAX3, RAP1GAP, SNORC, CCL27, TUBA8, DPY19L1, RPS19, KMT2A, GRID2, NCBP1, METTL13, ODF2, MELTF, PIH1D1, MRPS30, MRPL24, TNFRSF21,
SNX22, SDC3, CHPT1, LMCD1, CHD5, WWC1, TFDP2, ITPA, PACSIN2, SLC31A2, ZHX1, TMEM126A, DTWD1, OPN3, MFAP1, SGK3, PSME1, TARS1, EOMES, GATA5, MTDH, ZNF133, COL23A1, PGR, APTX,
CD47, KRT78, CEP72, SNX4, CDCA2, FBXO47, ZCCHC14, ANKDD1A, SYTL1, INCA1, TTC34, FCHSD2, FBXO7, TAF5L, TRADD, DUSP21, EXOC2, CHAMP1, MMACHC, KCNQ2, PDE10A, MARCHF2, SELENOH, H2BC12, PHF12,
GLOD4, TEPSIN, PHKG2, CPED1, PDRG1, GRID1, CTRB2, RIPOR1, PPARGC1B, SPATA33, CCDC186, UBL7, TWF1, RB1, LCLAT1, C8orf33, MMRN2, KIF22, FZD2, PGBD4, ARL14EPL, PLEKHA7, NICOL1, DDX56, BMF,
METTL2B, CNPY4, H1-4, PDXP, OTUD7B, PPM1F, CPEB4, PPHLN1, PABPN1, SPIN1, KCNIP2, COL9A3, ASB7, RAB2A, PRKN, WDR62, ATP2A3, SYNC, FHIP1A, THAP4, KIF26B, PLAAT2, MTF2, MDGA2, ANKRD1,
ZNF430, SRRD, KBTBD2, PDE7B, PAK1IP1, FGF2, STRADA, NFKBIA, H2BC21, BRINP3, AP4S1, SPATA18, ZNF267, FOXN2, CIAO2A, TUBB4B, HRCT1, IRGM, PFDN1, RGS2, FKBP1B, MAP4K5, CDK11B, AP1S3, KCNT2,
LRR1, RPA3, ZNF76, CSGALNACT1, SLC18B1, NPTX1, SMKR1, SLC2A1, SNRPG, ZNF81, RAPH1, PPIA, BCAN, TSNAXIP1, HSD11B1L, TTI1, NSMCE3, EPS15L1, ITPR3, NTN1, CHD3, M6PR, STK17B, GATB, SLC12A3,
PTPRB, LIMCH1, COL4A6, PIGK, UBE4A, TAF13, NOL6, TP53BP1, RNASE4, ZNF529, GTF3C3, HIF1AN, ALG12, KCTD20, SNAI1, TIMM8A, ZNF397, PPP1R3F, FGF11, MXI1, HSPB9, EI24, DDX59, DNAJC8, KIAA1191,
SLC67A1, MCFD2, GLB1, PLEKHH2, LRCH1, TEX30, CGRRF1, SLC8A2, NHS, PDZD2, FAM24B, SLC17A5, PRRT4, HAUS1, IFIT3, ERCC6, SKOR1, BACE2, SREBF2, CDK9, GET3, ZNF565, NSD2, TBC1D2B, ZFP36,
CSDE1, KIF13A, LY75, CEP15, WDFY1, RSPRY1, CDKL3, PEX3, BET1L, SLC71A3P, ADARB1, NIPBL, WSCD2, SELENOI, CPPED1, SNAP47, DRC10, FUZ, ANTXRL, TIMMDC1, TSSC4, C2CD4A, GPC5, GSDMA, VASN,
ILRUN, TNFRSF4, ZXDC, ZFPL1, CENPQ, CXCR5, NR4A2, VASH1, RHOBTB1, CCDC127, ALKBH2, ZFR2, BRI3, EFCAB14, SF3B4, EGR3, STK32B, SRRM1, KDM3A, ARID5A, POU2F3, PAOX, ATP9B, TRAPPC1, MINAR1,
KCNMA1, NDRG4, MRPS21, R3HDM4, RARRES2, EPB41, ARID3B, ACAT1, G6PD, NBAS, ARSA, TIGD7, CFAP68, RBM18, TMEM18, IL34, SLC17A7, ASXL3, NCAPH, DEFB1, MAPRE1, MAP3K5, HAUS5, SCML2, SAXO6,
SCLY, KLHL23, BCKDK, EFNA1, ATP2B1, MEX3B, ALX1, ANTXR2, TRAF3, SLC38A2, USP48, LSM1, ANKRD33B, FAXC, KLHL32, GCH1, DHFR2, GPATCH11, CEP126, ABRAXAS2, NUCLEOLIN, OBSCN-AS1, LANCL1, SYVN1, PHF23,
FAM162A, TMEM256-PLSCR3, GNG8, IMPA1, RNF123, MDP1, MYLK, ERO1B, LTBP3, ZBTB8B, HDAC1, ZSCAN21, ADGRB3, PRR14, TNNC2, MYDGF, COX5B, ENO2, GINS1, DRC11, TSC22D2, RIPK2, GPR157, BROX, HEY1,
VWA5A, FAM91A1, LRSAM1, RTL8C, BORA, WSB2, ZNF500, NDUFS7, MRPS14, RBM15B, IL5, VASH2, RAPGEF3, FKBP7, FRG1, KYAT1, UBA2, CENPO, EFCAB6, IPPK, CCSER2, PTRH2, CEP57, HOXA11, RPL7A,
LNPEP, DGKA, ZNF704, RGS20, NAGK, SNX15, SLC1A1, CD40LG, MAP4K3, MAGI3, DDX19B, TOMM40, TRIT1, SMO, RABGGTA, NUP58, ADORA1, CHMP2B, NHSL3, NME2, ATP5MC3, RAD21, AAAS, TINCR, MATCAP2,
ZNF286A, DDHD1, GTF2I, HLTF, PARP6, RGS5, PPP6R1, TFDP1, FAM167A, LRRC40, B3GAT1, FBLN1, CCND3, PPFIA3, SLC2A8, IRGQ, FOXRED1, PPCS, SFPQ, LCTL, RNF115, ZNF593, RTN4IP1, GOLGA4, CUL2,
EGFLAM, PLK4, ZMYM6, AREG, UNKL, MOK, DMTF1, PMEL, GABARAPL1, FZD10, MACF1, CCDC9, CCDC142, SGK1, PSMC3, TMEM120B, LEMD2, RNF125, ZNF829, HAVCR2, SLAMF1, RPS6KC1, HCN2, STIM2, CREBL2,
CCDC71L, AMIGO1, SV2A, LPCAT3, SLC25A40, RPL10A, PIEZO1, NRG3, DPF3, WDR53, PPID, KCNN1, PARD6B, NPY5R, GPS2, LASP1NB, ELL, NFE2, NPPC, STK3, ZNF710, PYGB, DGUOK, FSD1L, NPTXR,
CHERP, RSL1D1, CLHC1, NUP160, KICS2, CIRBP, MAN2B2, STX16-NPEPL1, ITFG2, BLOC1S2, ATP9A, CBLN3, TTPAL, EML5, PSMB3, LHX9, RBP2, GREB1L, CHSY3, SLC25A22, TAFA2, PDK2, TYSND1, ZNF579, FAM234A,
ZNF709, VSTM2B, NUCB1, GAB2, FOXI1, MYL5, RPRM, RRP7A, RHPN2, LRRK1, SMIM7, AIRIM, PHYKPL, IL13RA1, PRPF40B, DSN1, ANKRD13D, TMEM120A, PRNP, HNRNPLL, HDHD5, GPR162, PRDM4, CTSV, NOC4L,
AMIGO2, ALG2, TRMT5, ZNF615, CSRNP3, BGN, RAB5C, NSD1, CHID1, ZNF860, MLLT6, PSMC2, NEFL, PSD3, INTS15, DUSP16, HDAC2, HOXB2, HSPA5, RIOX2, FMO5, HSDL1, MSANTD2, RABEPK, LCN8,
TGFBR3, DEF6, CCL25, SLC71A2, MATN2, FAM241A, ITGAV, RAB11FIP3, PSMB5, VMAC, RGS17, SACK1G, AHSA2P, NBEAL2, SETD1A, TRIM2, ZFAND6, CR2, TMCC2, ATP6V1F, IL27RA, INVS, CYRIB, SLC9A8, GET4,
EXOC3L1, CKAP2, SLC25A39, KCNH5, DMAP1, EBAG9, RNF2, SEC14L4, NEK2, ARHGEF40, UTP20, ARHGEF7, IGF2R, WTAP, ELAVL4, RCAN3, PGM3, KCNK5, MRPL11, GEMIN8, AIRE, ADHFE1, TAGLN2, DGKE, ATN1,
PKD1L2, YIPF6, CRK, FBXO21, TMEM106B, HOMER2, MAPKBP1, AK4, AREL1, TECR, HSPA12A, VSIG1, GOLM1, MEST, TSPAN16, CDKL5, TMEM150C, GEMIN4, ZNF443, ORAI3, POLR1B, NKG7, TIMM21, EIF4E, NEUROG3,
TSEN34, TEP1, MRPL39, COX17, C17orf58, LACTB, TCF7, MC5R, ADAM23, LPAR2, CFAP298-TCP10L, IGFN1, SMG1, ZSCAN9, BIN1, ATRIP, JPH1, ERGIC3, C5AR1, CEP295, TBXA2R, H1-3, FAM3C, ABHD17C, POLR1C,
SMG5, IGLV3-21, CAV1, ACTMAP, STIP1, MAPK11, OR11H4, IP6K1, NDUFAF6, IMP3, C9orf78, ANTXR1, GPBP1, NMT2, ANKRD54, STKLD1, TAOK1, RABGGTB, RFC2, TICAM1, STARD8, HOXA10, LGI3, SP2, RPS10,
DDX27, MAPRE2, LPP, PLCXD1, CCNT1, ATP6V1A, FUBP1, UBASH3B, HSPA1B, TSPYL4, ZNF134, LRRC1, BTF3, CEP290, SPRY4, TMEM44, RBM6, SEC61G, ZBTB16, SSTR1, PSMD2, CASP9, NQO2, UBE2K, KIF27,
REEP3, NCOA4, GMEB1, SPECC1L, KPTN, CTF1, VIT, MSH6, PCLO, PM20D2, FAM43A, RGS19, TNFRSF19, RHOV, USP42, ZNF350, SRD5A3, PSMC5, TRMT10B, CPD, RPL22L1, CMC1, SLC66A1LP, FBXL3, ZIC3,
LRRC37A3, ST20, HLA-DMA, NXF1, SHISA4, ELP1, MRPS11, ZNF254, IFT38, TCF3, FBXO9, AXDND1, WDR33, UBQLN4, ZNF200, RNF170, TRIP11, TMEM204, GSK3B, TCF4, BPNT1, MMP17, PFN4, ZNF107, CHGA,
NABP2, GCFC2, GGCX, ANKRD44, GUF1, PCIF1, MCMDC2, ENTPD5, OAZ3, SPRTN, CNIH4, KATNAL1, SETDB1, COX6A1, CENPT, EIF4A3, COQ6, PRR35, PRR19, DBX2, NDUFS5, UBA6, TXNRD3, USP49, TUSC1,
KXD1, SOX2, USP43, TNS3, MAGEF1, TRIM24, ZBTB6, HOMEZ, EPN3, KARS1, KCND1, STUM, PRKAG1, MAML3, SLC66A3, COQ4, C1orf232, METAP1D, RREB1, SERTAD1, MOSPD2, NANOS3, PLA2G4C, SRA1, RNF43,
PPP4R2, TP53INP1, PGS1, DNAJC2, RALGPS1, MPI, ZFPM1, PBX1, CFL1, TMC6, UCK2, SLC5A6, DUSP5, CPNE3, MRPL43, PRR15, RAB23, RAB22A, SENP1, RNPEPL1, DCTN2, GLIPR1L2, BAD, H2BC3, MICU1,
DPYSL3, GALNT15, GATA6, KANTR, RGS16, B4GALNT1, CATSPERE, GLS2, RNF214, SMARCA1, HINT3, ECHDC1, UBE4B, TMEM186, LETM1, ZNF354B, RNF223, TUB, NDUFAF7, MANBAL, UTP3, ISL1, RUSC2, FGFBP3, SYT8,
CSF3, AK9, QRICH1, CCDC93, SH2D6, ASAP1, SALL1, MISP3, UBE3B, RCN2, ZBTB9, STRN4, PDHB, NOVA2, PHOX2A, ATRNL1, FXYD5, FOXO1, PPP2R3A, METAP1, RPL18A, CYBA, ZW10, ZFYVE27, POLR2L,
PTCD3, FRAS1, STRAP, TACO1, PIK3IP1, SLC12A6, LRRC9, RMP64, RSBN1, ATP5PB, ZYX, BAK1, APCDD1L, ADCY1, TAF1C, APOD, ZDHHC11, ATP6V0A1, ATP5MJ, RCOR1, TRMT13, IPO7, RTL5, KIF13B, CBR1,
CHST7, ZNF230, RNF44, KIF7, BAZ2A, ENDOG, BPTF, KMT5B, PRKX, GINM1, FAM174A, PLEKHF2, USP38, TRPC1, ERG, RIMOC1, TMCC3, NUP107, LPCAT4, GLMN, EBF2, GNPDA2, ZNF391, PRR13, KIFC1,
RNF212, HSBP1, PGLS, PINX1, HMX3, NIPA2, PAX5, RABL6, TFPI2, SPACA6, NGEF, PDZK1IP1, PRTFDC1, GH2, ZBED11, EMSY, CEP128, BUB1B, CBFA2T3, PHIP, VLDLR, INTS6, ATF6, MBD4, CSNK1D,
ZDHHC23, SAP30, MAPK4, RFX2, ILK, SERPINB1, SMAD9, ZNF790, TMEM242, PRR36, EIF1, RLIM, ZNF880, APBB3, LAMP5, FAM133B, NHLRC2, MSRB2, SLC19A2, FAM193A, COCH, HARS1, TULP3, ZNF592, GPR155,
UBR5, BMP4, TRAPPC2, ADAMTS5, DYNC2LI1, ENHO, CNGA1, SP1, SLFN12, ISLR2, ATXN1L, GPR108, PPM1N, ANKFY1, DCTN5, PPP1R3G, ADRM1, TRAPPC13, NEBL, MUL1, SH3BP5, IGDCC4, RHOT1, FKBPL, TP53I11,
BHLHE23, PLIN5, NTMT1, MAP3K1, DLGAP1, ATAT1, IFT81, POLR2H, GPD1, CAMP, EOGT, SNF8, KCNJ4, GRAMD4, SERAC1, TOM1, AGRN, TSGA10, GATA4, HSD17B12, SLC4A2, ECE1, RDX, ADPRH, SRPK3,
AXIN1, NDUFB9, TIAL1, BMP8A, SDHA, RALGDS, PRKRA, CCDC69, TTC23L, MIOS, CD101, GPX8, MAP2K3, HMGB2, GABARAPL2, SLC38A6, ZBTB41, MRS2, NTN4, ZNF112, KDM1B, TMEM245, HNRNPA3, PANK3, CFAP57,
PYGM, SLC35E1, RBM23, ABHD3, VSTM5, TRAJ29, ZC2HC1C, PPARD, LPAR1, TENT5C, TRAJ2, LRRC63, SNTG2, ZNF641, KAZALD1, CRELD1, BCLAF1, PAN3, C19orf25, POLR2B, BANF1, TSC22D4, EGLN1, CHMP3, DDX11,
CNOT12, CTSB, TRAV22, TGS1, SPRYD7, SNX11, MYORG, EIF3K, CTNNBL1, IRF2, VPS26C, NECAB2, YPEL1, ZNF420, CENPK, ZNF426, NCEH1, BBIP1, ZNF121, ULBP3, ATP5PD, ANKHD1, DENND2C, AGTPBP1, CSF2,
MOSPD1, MRPL18, UGT3A1, HNRNPH3, ANO10, SRP14, CHRD, ITCH, METTL25, MEAF6, ST7, BAG3, ARHGAP20, DARS2, SLC2A14, KANSL3, KANK3, ZNF875, DNM3, SNX19, ZNF470, SYNM, STARD7, SNAP25, ZFP62,
TMEM87B, TMEM268, TRA2B, PATJ, CYP51A1, NISCH, TUBGCP2, AMN1, CS, ILKAP, WDR37, CREB1, C16orf46, ZNF75D, MTRES1, EEF2, VPS51, S100A6, USP4, SBF1, CIAO1, EFNA5, DOK2, NUDT17, C5orf15,
GIPC2, GOLGA7, TCOF1, GUCA2A, VRK3, PLAUR, GPX3, SENP3-EIF4A1, XRN2, B3GNT7, IFIT5, FAM234B, QTMAN, PXDC1, TMEM131, INPP5J, SLC33A1, TMEM80, CRYGN, NANP, DNAJB6, BHLHE41, CEP152, KLHL14, DCAF12L2,
H3-3A, EIF2S2, ZBTB7B, RAB6D, TOR1AIP2, CDIPT, NDUFB11, PGAP6, PTGR1, PEX1, SBK1, TMEM168, LSM14B, TAF9, SPEF2, INTS8, HS3ST1, DHX15, LDHC, NSG2, VDAC3, TLCD4, SRSF1, EZH2, TRAP1,
WARS2, PYROXD1, CKS2, PIGH, RASA3, CKAP4, FABP3, CDC20B, SH3YL1, CYP2S1, SLC30A4, KLF7, RABGEF1, PDE8A, PNMA8A, BET1, HORMAD2, CRYGD, MRPL47, METTL18, ZC3H18, TMEM45A, KDM5C, CLTB, USP37,
APOL6, CACYBP, BAIAP2L2, ZBTB1, NIT1, GPN3, FOXA1, MFRP, SCFD1, MOB1A, ACAD11, NUBPL, PSAT1, FAM13B, ZFAND5, HSPBP1, ADAM17, UQCC1, P3H3, BZW2, PLXNB2, ZNF169, CTDSP2, AGAP1, C20orf144,
ERLIN2, KDELR3, PIGQ, STXBP3, EML2, GATD3B, CCNQ, KSR1, COG2, C1GALT1C1, NDUFS4, RPS15, ZSWIM6, VASP, ACVR2A, GAB3, CCDC163, RABAC1, GPAM, HIP1R, RHOBTB3, RALGAPA1, RFX3, RDH14, PLXNB3,
MINDY4, FAR1, MAGT1, PFN1, CEP97, C19orf53, CBY1, BAZ1A, CREBBP, TASP1, PTK6, MRLN, SEC14L5, L3MBTL4, DNALI1, PPP1CA, CCDC154, NEDD4L, KL, ZNF385A, PNRC2, BAP1, DRC8, NKPD1, MYBL1,
DMGDH, ALG3, GAN, MSI1, IKBIP, XRCC5, EIF2S3, TEX53, COMMD1, ZNF117, IL24, ZNF212, PRKD3, SAT2, FAM20C, LIMA1, NAP1L3, PELI1, H1-10, ROPN1L, BACH2, IFRD2, EIF1B, TSPAN10, CACNB4,
STYX, ZSCAN23, TERT, PSMB10, CUZD1, NTSR1, ANO1, TMEM161B, PKNOX1, LRFN2, MPHOSPH8, IL11RA, PLAAT3, PCBP4, KNTC1, TUT1, VEGFD, CBR3, CHD8, CDC26, BCL9, WFIKKN2, NSL1, MRTFB, RAD50,
SPMIP6, PPP2R1B, ZMYM4, TLN1, TMEM63B, FOXF1, MUTYH, HGH1, WDFY3, LRRK2, SLC25A13, VPS37A, FAM89B, PAPSS1, ACCS, CYB5D1, PDCD7, MARCKSL1, ZNF277, TRAFD1, SPIRE2, CACNG2, ALG14, ADH5, CACNG1,
CNNM3, NXPH3, TRAF5, ATOSA, ATP8B1, HMOX2, ATP5IF1, CCDC54, LPGAT1, TMEM26, CATSPERD, UPF2, MICU3, JPT1, CINP, TLE2, OASL, AAK1, ACKR2, LARP4B, PCLAF, PRUNE2, CYC1, RIOK3, CXCR6,
TRAJ33, MDH1B, SMARCAD1, MBNL2, SLC25A16, GGCT, PHGDH, GCLM, TRAPPC6B, CCDC167, NT5C, HTRA2, EPGN, SH2D2A, ZNF132, EXOSC6, ZDHHC2, TBC1D12, NOVA1, IKBKB, PLOD2, MTAP, MAGI1, SMG6, PRR5-ARHGAP8,
OCEL1, FKSG62, ACOX3, ZNF274, EIF4E1B, DDB2, ZWINT, DHX33, BTG4, NUDT15, TOP6BL, FMNL2, AHCTF1, PSD4, PDPN, PNMA3, CFAP77, C14orf132, PRELID2, THAP5, LAMTOR3, TRIML2, C6orf52, APLN, HOXA6,
HOXA13, C8orf48, KLF2, PFDN6, PWWP3A, MAGEE1, CSK, FOLR3, HLF, SSBP4, KIAA1328, ECD, PDE1B, C18orf32, BOC, ZDHHC4, CPSF4, CDH24, MBP, FLI1, DEPDC4, TASL, SUV39H2, CTCFL, PRKCI,
NR1H2, MAPK7, COPS3, ZSCAN16, ZNF319, CDS2, MESD, DCUN1D5, DNAJA1, CARINH, CCNYL1, ARGLU1, KLHL12, NR2C2AP, PGBD5, GPR132, NEK9, CHN2, NRG4, HDGF, CEACAM7, VMA12, NAGA, KIF1B, MRPL34
